Compounds and their targets, Probes & Drugs
Organism: Homo sapiens

PD169957: BTK (covalent)
PD169958: BTK (covalent)
PD169959: BTK (covalent)
PD169960: BTK (covalent)
PD169961: BTK (covalent)
PD169962: BTK (covalent)
PD169963: BTK (covalent)
PD169964: BTK (covalent)
PD169965: BTK (covalent)
PD169966: BTK (covalent)
PD169967: BTK (covalent)
PD169968: BTK (covalent)
PD169969: BTK (covalent)
PD169972: BTK (covalent)
PD169974: BTK (covalent)
PD169975: BTK (covalent)
PD169976: BTK (covalent)
PD169977: BTK (covalent)
PD169978: BTK (covalent)
PD169979: BTK (covalent)
PD169980: BTK (covalent)
PD169981: BTK (covalent)
PD169982: BTK (covalent)
PD169983: BTK (covalent)
PD169984: BTK (covalent)
PD169985: BTK (covalent)
PD169986: BTK (covalent)
PD169987: BTK (covalent)
PD169988: BTK (covalent)
PD224746: BTK (covalent)
PD224750: BTK (covalent)
PD224863: BTK (covalent)
PD224865: BTK (covalent)
PD224867: BTK (covalent)
PD224869: BTK (covalent)
PD224907: BTK (covalent)
PD225138: BTK (covalent)
PD225139: BTK (covalent)
PD225141: BTK (covalent)
PD225143: BTK (covalent)
